RAB5IF (Homo sapiens): relations recorded in curated interaction databases

RAB5IF interacts with ABCD3 (IntAct/BioGRID) [PMID 17353931]; AHSA1 (IntAct) [PMID 17353931]; AIFM1 (IntAct/BioGRID) [PMID 17353931]; ANKRD34C (BioGRID) [PMID 31536960]; ANKRD6 (IntAct) [PMID 17353931]; ARL1 (IntAct) [PMID 17353931]; ARMC6 (IntAct) [PMID 17353931]; ATAD3A (IntAct/BioGRID) [PMID 17353931]; ATAD3B (BioGRID) [PMID 17353931]; ATP5F1B (BioGRID) [PMID 31536960]; ATP5F1C (BioGRID) [PMID 31536960]; ATP5MK (IntAct) [PMID 17353931]; ATP6V1A (BioGRID) [PMID 31536960]; ATXN10 (IntAct) [PMID 17353931]; AUH (BioGRID) [PMID 31536960]; BCKDHA (BioGRID) [PMID 31536960]; BPNT1 (BioGRID) [PMID 35271311]; BTNL9 (BioGRID) [PMID 33961781]; CANX (BioGRID) [PMID 31536960, 35271311]; CCAR2 (IntAct) [PMID 17353931]; CCDC47 (BioGRID) [PMID 35271311]; CERS2 (IntAct) [PMID 17353931]; CFTR (IntAct) [PMID 26618866]; CHRM3 (IntAct/BioGRID) [PMID 28298427]; CLPP (IntAct) [PMID 17353931].
RAB5IF interacts with CLPX (IntAct/BioGRID) [PMID 17353931]; CMKLR1 (BioGRID) [PMID 33961781]; COA3 (BioGRID) [PMID 31536960]; COQ9 (BioGRID) [PMID 27499296]; CORO1C (BioGRID) [PMID 31536960]; COX4I1 (BioGRID) [PMID 31536960]; COX5A (BioGRID) [PMID 31536960]; COX6C (BioGRID) [PMID 31536960]; COX7A2 (BioGRID) [PMID 31536960]; COX7A2L (BioGRID) [PMID 31536960]; COX7C (BioGRID) [PMID 31536960]; CYB5R3 (BioGRID) [PMID 31536960]; CYC1 (BioGRID) [PMID 31536960]; DDX3X (BioGRID) [PMID 17353931]; DDX5 (IntAct) [PMID 17353931]; DYNC1H1 (IntAct/BioGRID) [PMID 17353931]; EBLN2 (IntAct) [PMID 17353931]; EHD4 (IntAct) [PMID 17353931]; FANCI (IntAct/BioGRID) [PMID 17353931]; FAR1 (IntAct/BioGRID) [PMID 17353931]; GCN1 (IntAct/BioGRID) [PMID 17353931]; HACD3 (IntAct/BioGRID) [PMID 17353931]; HADHA (BioGRID) [PMID 31536960]; HADHB (BioGRID) [PMID 31536960]; HNRNPH1 (BioGRID) [PMID 26760575].
RAB5IF interacts with HNRNPL (BioGRID) [PMID 28611215]; HNRNPM (IntAct) [PMID 17353931]; HSP90B1 (BioGRID) [PMID 31536960]; IPO11 (IntAct/BioGRID) [PMID 17353931]; KRTCAP2 (IntAct) [PMID 17353931]; LRPPRC (BioGRID) [PMID 31536960]; MAX (BIND) [PMID 12808131]; MGST3 (BioGRID) [PMID 31536960]; MICOS10 (BioGRID) [PMID 31536960]; MMGT1 (IntAct/BioGRID) [PMID 26496610]; MPC2 (IntAct) [PMID 17353931]; MRPL23 (IntAct) [PMID 17353931]; MRPL41 (IntAct) [PMID 17353931]; MT-CO2 (BioGRID) [PMID 31536960]; MTCH2 (BioGRID) [PMID 31536960]; MTMR2 (BioGRID) [PMID 35271311]; MYC (BIND) [PMID 12808131]; NCLN (BioGRID) [PMID 35271311]; NDUFA4 (BioGRID) [PMID 27499296, 31536960]; NDUFA9 (BioGRID) [PMID 31536960]; NDUFB8 (BioGRID) [PMID 31536960]; NDUFS1 (BioGRID) [PMID 31536960]; NDUFS2 (BioGRID) [PMID 31536960]; NDUFS3 (BioGRID) [PMID 31536960]; NDUFS5 (BioGRID) [PMID 31536960].
RAB5IF interacts with NDUFS7 (BioGRID) [PMID 31536960]; NDUFS8 (BioGRID) [PMID 31536960]; NDUFV1 (BioGRID) [PMID 31536960]; NIPSNAP1 (BioGRID) [PMID 31536960]; NUP93 (IntAct) [PMID 17353931]; NXF1 (BioGRID) [PMID 22658674]; OGDH (BioGRID) [PMID 31536960]; PCCB (BioGRID) [PMID 31536960]; PDCD1 (IntAct/BioGRID) [PMID 28514442, 33961781]; PDHA1 (BioGRID) [PMID 31536960]; PDHB (BioGRID) [PMID 31536960]; PHB1 (BioGRID) [PMID 31536960]; PHB2 (BioGRID) [PMID 31536960]; PHLDA3 (IntAct) [PMID 17353931]; PSMD3 (IntAct/BioGRID) [PMID 17353931]; PTPMT1 (BioGRID) [PMID 27499296]; RFXANK (IntAct/BioGRID) [PMID 17353931]; RIGI (BioGRID) [PMID 32513696]; RPN1 (IntAct) [PMID 17353931]; RPN2 (IntAct) [PMID 17353931]; SCCPDH (BioGRID) [PMID 31536960]; SLC22A4 (BioGRID) [PMID 33961781]; SLC22A9 (IntAct/BioGRID) [PMID 28514442, 33961781]; SLC25A12 (IntAct/BioGRID) [PMID 17353931]; SLCO1B1 (IntAct/BioGRID) [PMID 28514442].
RAB5IF interacts with SPINT2 (IntAct/BioGRID) [PMID 26186194, 28514442]; SPTLC1 (IntAct/BioGRID) [PMID 17353931]; SSR3 (IntAct/BioGRID) [PMID 17353931]; SSR4 (IntAct/BioGRID) [PMID 17353931]; SURF4 (IntAct/BioGRID) [PMID 17353931]; TAF1 (BIND) [PMID 12808131]; TMCO1 (BioGRID) [PMID 35271311]; TMED10 (BioGRID) [PMID 35271311]; TMEM33 (IntAct) [PMID 17353931]; TMEM51 (IntAct/BioGRID) [PMID 26186194, 28514442, 33961781]; TMEM63B (IntAct/BioGRID) [PMID 26496610]; TMEM74 (BioGRID) [PMID 33961781]; TNPO3 (IntAct/BioGRID) [PMID 17353931]; TOMM22 (BioGRID) [PMID 31536960]; TOMM40 (BioGRID) [PMID 31536960]; TOMM5 (BioGRID) [PMID 31536960]; TPST2 (BioGRID) [PMID 33961781]; TRIM25 (BioGRID) [PMID 29117863]; TUBGCP4 (IntAct) [PMID 17353931]; UQCRC1 (BioGRID) [PMID 31536960]; UQCRC2 (BioGRID) [PMID 31536960]; UQCRQ (BioGRID) [PMID 31536960]; VCP (BioGRID) [PMID 31536960]; VDAC2 (BioGRID) [PMID 31536960]; VDAC3 (BioGRID) [PMID 31536960].
RAB5IF interacts with XPO7 (IntAct/BioGRID) [PMID 17353931]; ZNF782 (BioGRID) [PMID 31536960].
RAB5IF is in a complex with TMCO1 (IntAct) [PMID 14681455, 32820719, 36261522].